Organism: Homo sapiens
Source: Probes & Drugs

Targets (5):
- KCNH2 (potassium voltage-gated channel subfamily H member 2): cellular pActivity 4.21
- PDE4A (phosphodiesterase 4A): biochemical pActivity 9.4; cellular pActivity 9.3
- PDE4B (phosphodiesterase 4B): biochemical pActivity 9.4
- PDE4C (phosphodiesterase 4C): biochemical pActivity 9.0
- PDE4D (phosphodiesterase 4D): biochemical pActivity 9.4

Compound: L 869298
